Organism: Escherichia coli K-12
Source: Gene Ontology annotations
Aspect: biological process
Evidence codes: EXP inferred from experiment; IEA electronic annotation; IMP mutant phenotype

Genes annotated directly (4):
- dtpA: involved in, IEA
- dtpB: involved in, IEA
- dtpD (dipeptide:H(+) symporter DtpD): involved in, IEA
- mppA: acts upstream of or within, EXP PMID:9495761; IMP PMID:9495761

Further genes annotated to more specific terms (11):
cydC, cydD, dtpC, gsiA, gsiB, gsiC, gsiD, oppB, oppC, oppD, oppF

GO term: tripeptide transport
The directed movement of a tripeptide, a compound containing three amino acids linked together by peptide bonds, into, out of or within a cell, or between cells, by means of some agent such as a transporter or pore.
Identifier: GO:0042939
Parent terms: is a oligopeptide transport
Child terms with annotated genes: glutathione transport (6); tripeptide transmembrane transport (13)
